GO Biological Process Annotations 2025
Organism: Homo sapiens
Source: Harmonizome
curated annotations of genes with biological processes

medium-chain fatty-acyl-CoA catabolic process: ACOT7, NUDT19, NUDT7, NUDT8
  The chemical reactions and pathways resulting in the breakdown of medium-chain fatty-acyl-CoAs, any derivative of coenzyme A in which the sulfhydryl group is in a thioester linkage with a medium-chain fatty-acyl group. A medium-chain fatty acid is a fatty acid with a chain length of between C6 and C12. (Gene Ontology, GO_0036114)
presynaptic cytoskeleton organization: CLASP2, TLN2
chaperone-mediated autophagy translocation complex disassembly: HSPA8
glycerol ether metabolic process: AGMO, LIPE, NCEH1, PLAAT3, TMEM86B
  The chemical reactions and pathways involving glycerol ethers, any anhydride formed between two organic hydroxy compounds, one of which is glycerol. (Gene Ontology, GO_0006662)
negative regulation of proteoglycan biosynthetic process: SLC2A10
positive regulation of mesoderm development: MIXL1
  Any process that activates or increases the frequency, rate or extent of mesoderm development. (Gene Ontology, GO_2000382)
regulation of error-prone translesion synthesis: USP1
endoplasmic reticulum-Golgi intermediate compartment organization: PTGES2, STX17
  A process that is carried out at the cellular level which results in the assembly, arrangement of constituent parts, or disassembly of the endoplasmic reticulum (ER)-Golgi intermediate compartment. (Gene Ontology, GO_0097111)
protein localization to basolateral plasma membrane: AP4M1, CAV1, RAB10
  A process in which a protein is transported to, or maintained in, a location within a basolateral plasma membrane. (Gene Ontology, GO_1903361)
negative regulation of cholesterol biosynthetic process: APOE, CHLSN, ERLIN1, ERLIN2, INSIG1, SCAP
  Any process that stops, prevents, or reduces the frequency, rate or extent of the chemical reactions and pathways resulting in the formation of cholesterol. (Gene Ontology, GO_0045541)
mitochondrial tRNA pseudouridine synthesis: PUS1, RPUSD4
activation of protein kinase C activity: ABL1, LEP
postsynaptic actin cytoskeleton organization: NCOA3, NOS1AP, SRCIN1
ATP synthesis coupled electron transport: COA6, NDUFA12, NDUFB6, NDUFS2, NDUFV1, NDUFV3
  The transfer of electrons through a series of electron donors and acceptors, generating energy that is ultimately used for synthesis of ATP. (Gene Ontology, GO_0042773)
glycolytic process through fructose-6-phosphate: ADPGK, PFKM
postsynaptic cytoskeleton organization: NCOA3, NOS1AP, SRCIN1
response to salt stress: CAPN3, KMO, MINDY4, TNF, ZFP36L1
  Any process that results in a change in state or activity of a cell or an organism (in terms of movement, secretion, enzyme production, gene expression, etc.) as a result of a stimulus indicating an increase or decrease in the concentration of salt (particularly but not exclusively sodium and chloride ions) in the environment. (Gene Ontology, GO_0009651)
arterial endothelial cell fate commitment: DLL1
  The commitment of a cell to an arterial endothelial cell fate and its capacity to differentiate into an arterial endothelial cell. (Gene Ontology, GO_0060844)
mucociliary clearance: NEK10, ODAD4
fibronectin fibril organization: LOXL3, TNFAIP6
protein localization to nuclear inner membrane: NUP155, NUP54, TMEM147
negative regulation of gap junction assembly: ACE, IL1B
  Any process that stops, prevents or reduces the frequency, rate or extent of gap junction assembly. (Gene Ontology, GO_1903597)
establishment of mitochondrion localization: EPCIP, MARK1, MYO19, PKD1
  The directed movement of the mitochondrion to a specific location. (Gene Ontology, GO_0051654)
protein localization to cell division site: ARF6, RAB11FIP3
smooth muscle cell-matrix adhesion: DDR1, VTN
  The binding of a smooth muscle cell to the extracellular matrix via adhesion molecules. (Gene Ontology, GO_0061302)
mitochondrial ATP transmembrane transport: SLC25A23, SLC25A24, SLC25A4, SLC25A41, SLC25A5
regulation of cell-substrate junction organization: LAMTOR2
protein localization to ERGIC: TMED10
negative regulation of UDP-glucose catabolic process: GSK3A
  Any process that decreases the rate, frequency or extent of UDP-glucose catabolism. UDP-glucose catabolic processes are the chemical reactions and pathways resulting in the breakdown of UDP-glucose, uridinediphosphoglucose, a substance composed of glucose in glycosidic linkage with uridine diphosphate. (Gene Ontology, GO_0010905)
negative regulation of extracellular matrix assembly: PPARG, TGFBR3
